Gene list: Malignant Tumor Of Extrahepatic Bile Duct
Species: Homo sapiens
Database: Harmonizome dataset DisGeNET Gene-Disease Associations
Link: https://www.disgenet.org/browser/0/1/0/C0153453
Set type: disease
Association: gene-disease associations curated from genetic association studies
Measurement: genetic association by data aggregation from genome-wide association and other genetic association studies

Genes (14):
- APC (APC regulator of Wnt signaling pathway)
- CD163 (CD163 molecule)
- CD274 (CD274 molecule)
- ERCC1 (ERCC excision repair 1, endonuclease non-catalytic subunit)
- F2RL1 (F2R like trypsin receptor 1)
- HK2 (hexokinase 2)
- HLA-DOA (major histocompatibility complex, class II, DO alpha)
- MMP9 (matrix metallopeptidase 9)
- MSLN (mesothelin)
- PDGFD (platelet derived growth factor D)
- PROM1 (prominin 1)
- PTGS2 (prostaglandin-endoperoxide synthase 2)
- ST14 (ST14 transmembrane serine protease matriptase)
- TP53 (tumor protein p53)
